Organism: Homo sapiens
Source: ChEA3 tissue library, hematopoietic
Content: genes co-expressed with the factor in samples of this tissue

Co-expressed genes (300):
EVX1, SALL1, DIO3, NKX1-2, SLCO2A1, PODXL, SOX17, PRTG, OR7E101P, SHISA6, KRT16P1, CLDN6, FBN2, MYL7, KRT16P2, LIN28A, SFRP2, KRT16P3, NTS, IRS4, SP5, SP6, OR5H5P, ARHGAP40, FTH1P2,
RPRM, ZIC3, GJA1, APLNR, MATN3, BAMBI, FREM2, LRRN1, SPRY4, BMP4, HAND1, KRT8, ITLN2, COL11A1, TBXT, TENM3, FLRT3, FTH1P15, COL4A6, COL26A1, CCKBR, PEG10, NES, ACTC1, MAGEB17,
PITX2, KRT18, SYTL5, ISM1, CST1, GATA6, CDX2, RAB15, NLGN4X, HAPLN1, LYPD6, CNTNAP2, CFC1, SIPA1L2, GPR37, CACNA2D2, SHISA3, CRIPTO, LIN28B, TRABD2B, CALCR, TEAD2, ATP12A, ANO4, ALPK3,
RP11-359E7.3, CST2, CFC1B, GATA4, CGNL1, RHOBTB3, GPRC5B, VANGL2, HAS2, KB-1269D1.8, TUBB2B, SLC7A8, FBN3, RP11-40A7.2, MYO3A, CLPTM1LP1, RP11-408E5.8, BMP2, ANKRD1, AP000563.2, EFS, GRP, COL5A2, MSX2, VSTM2B,
AC103564.6, WLS, RXRG, CDH2, IGF2BP1, P3H2, SNAPC3, SLC39A2, GLI3, GRID2, LEFTY2, PXK, CER1, CD320, RP11-57A19.4, FSCN1, KLHL4, EMX1, AFDN, HCN4, FRAS1, LAMA1, CST4, RSPO2, CAMSAP3,
FLT1, MMP15, LEFTY1, RCOR2, FABP5P14, AF003529.2, DAB2IP, RPL29P14, SEM1P1, PRSS42P, GPC4, ZNF189, PRR9, RNF126, KRT8P36, PWWP3B, ITGAV, DAG1, GSTA2, RP11-629B11.4, CU104787.1, CYP26A1, RBM24, CH17-39B16.1, FZD7,
MAP1B, GSC, OR7E105P, ZIC2, TEAD1, TNC, PCDHA12, AMOTL2, NRK, ART5, SOX9, GOLGA5, SMAD6, FGF10, PCDH10, HEY2, HSPB8, NUAK1, SEPTIN10, FBXL7, ADAMTS12, RP11-640N20.9, RABL6, PMP22, CDH11,
TRAJ40, AC011043.1, KDR, SERPINH1, PRSS35, OR7E103P, FBLN2, RP5-901A4.4, SGSH, COL18A1, COL4A1, EPHA2, RBMX2P3, SEMA6A, DSP, TRAV9-1, ALG1L7P, UBE2Q2, PCDHA11, EOMES, MCHR1, FERMT2, OR52A1, NXPH2, SCD,
EXOGP1, E2F6P1, FIGNL2, GJA5, FLNC, COL5A1, LRRC71, EPPIN-WFDC6, L1TD1, ADORA1, MAIP1, DISP3, GPR3, DLG5, AKAP5, SC5D, ARHGEF16, KITLG, IL17RD, SMCR8, DDX56, SLC7A3, CLDN34, BMPER, OLFM2,
RP5-1155K23.4, EPS8L2, FGF19, LGR4, FAM184A, CAP2, IGSF3, ADGRL2, SLC2A3, ADAMTS19, ACE2, RP11-65B23.3, ZNF423, MED28P1, PTPRG, TUBB2A, RASSF10, PALM3, HSPD1P10, RSPO3, SLC27A4, DAB1, LACTB, TFAP2A, CELA3A,
PTPRU, SALL3, CRABP2, NRP2, RPL29P2, LRIG3, HMGB3P7, NAP1L1P1, SMARCA1, PCDH7, FANCC, DGKK, LA16C-60G3.5, ADRA2C, ITGB1, ANTXR2, MYOCD, ST6GALNAC3, KRT8P37, PCDHGB7, ARHGAP42, SP8, SGCG, TMEM88, COL13A1,
ENDOD1, FBXO2, KIF1A, RP11-746P2.3, DMRTA2, TRIM71, GUSBP8, PRAMEF15, PRIMA1, RP11-536C10.13, FIBIN, GLRA4, CTD-2537I9.19, RPAIN, PDPN, RPL30P10, RBPMS2, LGR5, CFAP410, AHCTF1, CACNG7, GPRIN2, SH3PXD2B, PCDHGC4, TFAP2C

Transcription factor: LHX1 (LIM homeobox 1)
